Organism: Homo sapiens
Source: Harmonizome dataset GlyGen Glycosylated Proteins
Set type: glycan
Association: protein-ligand (chemical) associations curated from protein association studies
Measurement: association by literature curation

Genes (113):
- ADAM15 (ADAM metallopeptidase domain 15)
- ADGRG1 (adhesion G protein-coupled receptor G1)
- ALCAM (activated leukocyte cell adhesion molecule)
- APLP2 (amyloid beta precursor like protein 2)
- APMAP (adipocyte plasma membrane associated protein)
- ATRN (attractin)
- AZGP1 (alpha-2-glycoprotein 1, zinc-binding)
- B4GALT3 (beta-1,4-galactosyltransferase 3)
- B4GAT1 (beta-1,4-glucuronyltransferase 1)
- BGN (biglycan)
- BPNT2 (3'(2'), 5'-bisphosphate nucleotidase 2)
- BTN1A1 (butyrophilin subfamily 1 member A1)
- CA6 (carbonic anhydrase 6)
- CALU (calumenin)
- CD109 (CD109 molecule)
- CD276 (CD276 molecule)
- CD46 (CD46 molecule)
- CD59 (CD59 molecule (CD59 blood group))
- CD63 (CD63 molecule)
- CD74 (CD74 molecule)
- CEACAM1 (CEA cell adhesion molecule 1)
- CHRDL2 (chordin like 2)
- CLCA2 (chloride channel accessory 2)
- CLMP (CXADR like cell adhesion molecule)
- CLU (clusterin)
- CNNM4 (cyclin and CBS domain divalent metal cation transport mediator 4)
- COL6A1 (collagen type VI alpha 1 chain)
- COL6A2 (collagen type VI alpha 2 chain)
- CPA4 (carboxypeptidase A4)
- CPD (carboxypeptidase D)
- CSN1S1 (casein alpha s1)
- CTSC (cathepsin C)
- DSC2 (desmocollin 2)
- DSG2 (desmoglein 2)
- EFNA3 (ephrin A3)
- ENPP1 (ectonucleotide pyrophosphatase/phosphodiesterase 1)
- ENTPD2 (ectonucleoside triphosphate diphosphohydrolase 2)
- EPCAM (epithelial cell adhesion molecule)
- EPHB3 (EPH receptor B3)
- FGB (fibrinogen beta chain)
- FMOD (fibromodulin)
- FN1 (fibronectin 1)
- GALNT3 (polypeptide N-acetylgalactosaminyltransferase 3)
- GGT1 (gamma-glutamyltransferase 1)
- GLG1 (golgi glycoprotein 1)
- GOLM1 (golgi membrane protein 1)
- HP (haptoglobin)
- HS2ST1 (heparan sulfate 2-O-sulfotransferase 1)
- HSPG2 (heparan sulfate proteoglycan 2)
- IGF2R (insulin like growth factor 2 receptor)
- IGSF8 (immunoglobulin superfamily member 8)
- ITGA2 (integrin subunit alpha 2)
- ITGAV (integrin subunit alpha V)
- ITGB1 (integrin subunit beta 1)
- L1CAM (L1 cell adhesion molecule)
- LAMA4 (laminin subunit alpha 4)
- LAMA5 (laminin subunit alpha 5)
- LAMC1 (laminin subunit gamma 1)
- LAMP1 (lysosome associated membrane protein 1)
- LAMP2 (lysosome associated membrane protein 2)
- LARGE2 (LARGE xylosyl- and glucuronyltransferase 2)
- LDLR (low density lipoprotein receptor)
- LMAN2 (lectin, mannose binding 2)
- LRG1 (leucine rich alpha-2-glycoprotein 1)
- LRP1 (LDL receptor related protein 1)
- LRP2 (LDL receptor related protein 2)
- LTBP1 (latent transforming growth factor beta binding protein 1)
- LTF (lactotransferrin)
- LUM (lumican)
- MATN4 (matrilin 4)
- MFGE8 (milk fat globule EGF and factor V/VIII domain containing)
- MPZL1 (myelin protein zero like 1)
- MPZL2 (myelin protein zero like 2)
- MRC1 (mannose receptor C-type 1)
- NECTIN4 (nectin cell adhesion molecule 4)
- NFASC (neurofascin)
- NPNT (nephronectin)
- P2RX4 (purinergic receptor P2X 4)
- PIGR (polymeric immunoglobulin receptor)
- PIP (prolactin induced protein)
- PLOD1 (procollagen-lysine,2-oxoglutarate 5-dioxygenase 1)
- PLXNB2 (plexin B2)
- PLXNB3 (plexin B3)
- PODXL (podocalyxin like)
- PRELP (proline and arginine rich end leucine rich repeat protein)
- PROM2 (prominin 2)
- PSAP (prosaposin)
- PTK7 (protein tyrosine kinase 7 (inactive))
- PTPRF (protein tyrosine phosphatase receptor type F)
- QSOX1 (quiescin sulfhydryl oxidase 1)
- RCAN1 (regulator of calcineurin 1)
- SCARB2 (scavenger receptor class B member 2)
- SEMA4C (semaphorin 4C)
- SERPINA3 (serpin family A member 3)
- SLC3A2 (solute carrier family 3 member 2)
- SLC44A2 (solute carrier family 44 member 2 (CTL2 blood group))
- SORL1 (sortilin related receptor 1)
- SORT1 (sortilin 1)
- SOSTDC1 (sclerostin domain containing 1)
- SPARC (secreted protein acidic and cysteine rich)
- ST14 (ST14 transmembrane serine protease matriptase)
- ST3GAL1 (ST3 beta-galactoside alpha-2,3-sialyltransferase 1)
- TACSTD2 (tumor associated calcium signal transducer 2)
- THBS1 (thrombospondin 1)
- THBS3 (thrombospondin 3)
- TIMP1 (TIMP metallopeptidase inhibitor 1)
- TLR2 (toll like receptor 2)
- TM9SF3 (transmembrane 9 superfamily member 3)
- TMEM87A (transmembrane protein 87A)
- TNC (tenascin C)
- TNFSF13 (TNF superfamily member 13)
- VASN (vasorin)
- VTN (vitronectin)

Gene set: G83229XP
Link: https://glygen.org/glycan/G83229XP
